neurotrophin receptor binding
Homo sapiens, Harmonizome dataset GO Molecular Function Annotations

Interacting selectively and non-covalently with a neurotrophin receptor. (Gene Ontology, GO_0005165)

Link: http://amigo.geneontology.org/amigo/term/GO:0005165
Set type: molecular function
Association: gene-molecular function associations from curated gene annotations
Measurement: association by literature curation

Genes (10):
BDNF, FRS2, GRB2, NGF, NTF3, NTF4, NTRK1, PIK3R1, PLCG1, SHC1
